Organism: Homo sapiens
Source: Enrichr library GWAS Catalog 2025
Set type: genes mapped to variants associated with a trait
Resource: https://www.ebi.ac.uk/gwas

Genes (29):
- ABI3BP (ABI family member 3 binding protein)
- ARHGAP21 (Rho GTPase activating protein 21)
- ASB7 (ankyrin repeat and SOCS box containing 7)
- ATOH7 (atonal bHLH transcription factor 7)
- CARD10 (caspase recruitment domain family member 10)
- CDC42BPA (CDC42 binding protein kinase alpha)
- CDC7 (cell division cycle 7)
- CHEK2 (checkpoint kinase 2)
- COL8A1 (collagen type VIII alpha 1 chain)
- CTNNA3 (catenin alpha 3)
- DCAF4L2 (DDB1 and CUL4 associated factor 4 like 2)
- ELP4 (elongator acetyltransferase complex subunit 4)
- F5 (coagulation factor V)
- GADD45A (growth arrest and DNA damage inducible alpha)
- HORMAD2 (HORMA domain containing 2)
- IMMP1L (inner mitochondrial membrane peptidase subunit 1)
- KIF6 (kinesin family member 6)
- NOL4L (nucleolar protein 4 like)
- NR2F2 (nuclear receptor subfamily 2 group F member 2)
- PAX6 (paired box 6)
- RARB (retinoic acid receptor beta)
- RBP4 (retinol binding protein 4)
- SALL1 (spalt like transcription factor 1)
- SERPINE3 (serpin family E member 3)
- SIX6 (SIX homeobox 6)
- TGFBR3 (transforming growth factor beta receptor 3)
- TMTC2 (transmembrane O-mannosyltransferase targeting cadherins 2)
- UGT8 (UDP glycosyltransferase 8)
- VGLL4 (vestigial like family member 4)

Gene list: OPTIC DISC AREA
